Organism: Mus musculus
Source: Gene Ontology annotations
Aspect: biological process
Evidence codes: IBA biological aspect of ancestor; IDA direct assay; ISA sequence alignment

Genes annotated directly (3):
- Dbf4 (DBF4 zinc finger): acts upstream of or within, ISA PMID:11250080
- Mtbp (MDM2 binding protein): acts upstream of or within, IDA PMID:10906133 | involved in, IBA
- Mdm2 (MDM2 proto-oncogene): acts upstream of or within, IDA PMID:10906133

GO term: traversing start control point of mitotic cell cycle
A cell cycle process by which a cell commits to entering S phase via a positive feedback mechanism between the regulation of transcription and G1 CDK activity.
Identifier: GO:0007089
Parent terms: is a positive regulation of G1/S transition of mitotic cell cycle
